GO term: trans-synaptic signaling by trans-synaptic complex, modulating synaptic transmission
Species: Homo sapiens
Database: Gene Ontology annotations
Description: Cell-cell signaling between presynapse and postsynapse, mediated by transynaptic protein complexes, that modulates the synaptic transmission properties of the synapse.
Identifier: GO:0099557
Parent terms: is a trans-synaptic signaling by trans-synaptic complex; is a trans-synaptic signaling, modulating synaptic transmission
Aspect: biological process
Evidence codes: IDA direct assay; IEA electronic annotation

Genes annotated directly (9):
- CBLN1 (cerebellin 1 precursor): involved in, IDA PMID:27418511; IEA
- CBLN2 (cerebellin 2 precursor): involved in, IDA PMID:34135511; IEA
- CBLN3 (cerebellin 3 precursor): involved in, IEA
- CBLN4 (cerebellin 4 precursor): involved in, IEA
- EFNB3 (ephrin B3): involved in, IEA
- GRID1 (glutamate ionotropic receptor delta type subunit 1): involved in, IDA PMID:34135511; IEA
- GRID2 (glutamate ionotropic receptor delta type subunit 2): involved in, IDA PMID:27418511; IEA
- NRXN1 (neurexin 1): involved in, IDA PMID:27418511; IDA PMID:34135511
- NRXN3 (neurexin 3): involved in, IDA PMID:34135511
